Gene set: MP_ABNORMAL_STAPES_OBTURATOR_FORAMEN_MORPHOLOGY
Species: Mus musculus
Database: MSigDB 2026.2.Mm, Mammalian Phenotype Ontology
Description: any structural anomaly of the central foramen (hole) located between the crura and the footplate of the stapes through which the stapedial artery passes
Exact source: MP:0030404

Members (5):
Kl, Dlx1, Dlx2, Chd7, Prrx1
